Set: COLONIC DISEASE
Species: Homo sapiens
Database: Enrichr library Jensen DISEASES Curated 2025
Set type: genes associated with a disease
Resource: http://diseases.jensenlab.org/

Genes (19):
ACTG2, ECE1, EDN3, EDNRB, FLNA, GDNF, KIFBP, L1CAM, LMOD1, MYH11, MYLK, NRG1, NRG3, NRTN, RET, SEMA3C, SEMA3D, SOX10, ZEB2
